# GO0006471 protein adp ribosylation

Organism: Homo sapiens
Source: miEAA, miRWalk GO mature

microRNAs (51):
hsa-let-7c-5p hsa-miR-103a-3p hsa-miR-122-5p hsa-miR-1225-3p hsa-miR-124-3p hsa-miR-125b-5p hsa-miR-1260b hsa-miR-128-3p hsa-miR-1301-3p hsa-miR-132-3p hsa-miR-138-5p hsa-miR-142-3p hsa-miR-148b-3p hsa-miR-149-5p hsa-miR-16-5p hsa-miR-181a-5p hsa-miR-181b-5p hsa-miR-181c-5p hsa-miR-192-5p hsa-miR-193b-3p hsa-miR-199a-5p hsa-miR-21-5p hsa-miR-215-5p hsa-miR-216a-5p hsa-miR-217-5p
hsa-miR-221-3p hsa-miR-223-3p hsa-miR-26b-5p hsa-miR-30b-5p hsa-miR-30e-5p hsa-miR-31-3p hsa-miR-324-3p hsa-miR-324-5p hsa-miR-331-3p hsa-miR-335-5p hsa-miR-339-5p hsa-miR-33a-5p hsa-miR-34a-5p hsa-miR-375-3p hsa-miR-449a hsa-miR-449b-5p hsa-miR-454-5p hsa-miR-455-5p hsa-miR-484 hsa-miR-615-3p hsa-miR-7-5p hsa-miR-744-5p hsa-miR-874-3p hsa-miR-877-3p hsa-miR-9-5p
hsa-miR-93-3p
